Gliosarcoma ORPHA:251576
Homo sapiens, Enrichr library Orphanet Augmented 2021

Set type: genes associated with a disease
Resource: http://www.orphadata.org/

Genes (112):
ACTN4, ADGRG6, AGRN, AJUBA, BMP1, BOK, CALR, CARD10, CCN1, CCND1, CD151, CD276, CDC42EP1, CNOT12, COLGALT1, CTNNA1, CTNND1, CYFIP1, DAG1, DOCK6, EGFR, EIF4G1, EPHA2, EPHB4, EPS8L2,
ERRFI1, FGFR1, FGFR3, FLNB, FSTL3, GANAB, GNA11, HDLBP, HSPG2, HYAL2, IDH1, IL17RC, ITGB5, KDELR2, KIF1C, KRT18, LAMB2, LAMC1, LIF, LMNA, LRP5, LZTR1, MAP3K6, MARVELD1, MGAT4B,
MGMT, MYO1C, NAGLU, NECTIN2, NFKBIA, NIBAN2, NR2F6, P4HB, PDIA4, PDIA5, PIEZO1, PLCB3, PLD2, PLOD1, PLOD3, PLXNB2, POFUT1, PPARG, PTBP1, PXDC1, RETSAT, RHBDF1, RHOD, RRBP1, S100A16,
SDC1, SEC61A1, SEPTIN10, SEPTIN14, SERINC2, SERPINH1, SH3BP4, SH3GL1, SHB, SHC1, SIX5, SLC25A1, SLC25A10, SLC2A4RG, SLC39A1, SLC39A7, SLC4A2, SMAD6, SNX33, SOWAHC, SPR, SSH3, STEAP3, SURF4, SYDE1,
TACC1, TACC3, TEAD3, TMEM214, TNFRSF12A, TP53, TRAM2, TRIP10, TSPAN4, TXNDC5, VAT1, VAV2
